Gene set: NILOTINIB
Species: Homo sapiens
Database: Harmonizome dataset DGIdb Drug Targets 2026
Link: https://dgidb.org/results?searchType=drug&searchTerms=NILOTINIB
Set type: drug
Association: protein-drug associations by data aggregation and curation
Measurement: association by data aggregation

Genes (14):
ABL1, DDR2, KIT, UGT1A1, BCR, DDR1, CYP1A1, NF1, GSTP1, ABCG2, PDGFRA, FLT3, PDGFRB, CYP3A4
